Organism: Homo sapiens
Source: miEAA, miRTarBase mature

microRNAs (1):
hsa-miR-335-5p

microRNA set: SEC16B
